Transcription factor: MYC (MYC proto-oncogene, bHLH transcription factor)
Species: Homo sapiens
Database: TransmiR v3, ChIP-seq

Level 1: binding at a predicted promoter (440):
hsa-let-7a-2, hsa-let-7a-3, hsa-let-7b, hsa-let-7c, hsa-mir-100, hsa-mir-10392, hsa-mir-10393, hsa-mir-10394, hsa-mir-10395, hsa-mir-10396a, hsa-mir-10396b, hsa-mir-10397, hsa-mir-10398, hsa-mir-10399, hsa-mir-10400, hsa-mir-10401, hsa-mir-10522, hsa-mir-10523, hsa-mir-10525, hsa-mir-10526, hsa-mir-10a, hsa-mir-11401, hsa-mir-1179, hsa-mir-1184-1, hsa-mir-1184-2,
hsa-mir-1184-3, hsa-mir-1199, hsa-mir-1205, hsa-mir-1206, hsa-mir-1207, hsa-mir-12114, hsa-mir-12115, hsa-mir-12116, hsa-mir-12118, hsa-mir-12119, hsa-mir-12121, hsa-mir-12122, hsa-mir-12124, hsa-mir-12125, hsa-mir-12126, hsa-mir-12127, hsa-mir-12128, hsa-mir-12129, hsa-mir-12130, hsa-mir-12132, hsa-mir-12133, hsa-mir-12135, hsa-mir-12136, hsa-mir-1225, hsa-mir-1234,
hsa-mir-1247, hsa-mir-1250, hsa-mir-125b-1, hsa-mir-125b-2, hsa-mir-1272, hsa-mir-128-2, hsa-mir-1285-2, hsa-mir-129-2, hsa-mir-1301, hsa-mir-1302-10, hsa-mir-1302-2, hsa-mir-1302-3, hsa-mir-1302-7, hsa-mir-1302-9, hsa-mir-132, hsa-mir-137, hsa-mir-138-2, hsa-mir-139, hsa-mir-143, hsa-mir-144, hsa-mir-145, hsa-mir-1469, hsa-mir-146b, hsa-mir-1470, hsa-mir-147a,
hsa-mir-150, hsa-mir-151b, hsa-mir-1538, hsa-mir-181a-2, hsa-mir-181b-2, hsa-mir-184, hsa-mir-1843, hsa-mir-185, hsa-mir-190a, hsa-mir-190b, hsa-mir-195, hsa-mir-196b, hsa-mir-197, hsa-mir-1972-1, hsa-mir-1972-2, hsa-mir-199a-1, hsa-mir-203b, hsa-mir-2052, hsa-mir-2054, hsa-mir-212, hsa-mir-219a-1, hsa-mir-219b, hsa-mir-221, hsa-mir-222, hsa-mir-23a,
hsa-mir-24-2, hsa-mir-2681, hsa-mir-2682, hsa-mir-26a-1, hsa-mir-27a, hsa-mir-3065, hsa-mir-3085, hsa-mir-3124, hsa-mir-3134, hsa-mir-3143, hsa-mir-3145, hsa-mir-3147, hsa-mir-3148, hsa-mir-3150b, hsa-mir-3156-3, hsa-mir-3158-2, hsa-mir-3159, hsa-mir-3166, hsa-mir-3167, hsa-mir-3178, hsa-mir-3180-1, hsa-mir-3180-2, hsa-mir-3180-3, hsa-mir-3180-4, hsa-mir-3180-5,
hsa-mir-3183, hsa-mir-3184, hsa-mir-3185, hsa-mir-3186, hsa-mir-3188, hsa-mir-3190, hsa-mir-3195, hsa-mir-3196, hsa-mir-3199-1, hsa-mir-3202-2, hsa-mir-320b-1, hsa-mir-320d-2, hsa-mir-320e, hsa-mir-330, hsa-mir-335, hsa-mir-337, hsa-mir-338, hsa-mir-33b, hsa-mir-342, hsa-mir-34a, hsa-mir-3529, hsa-mir-3622a, hsa-mir-3648-1, hsa-mir-3648-2, hsa-mir-3649,
hsa-mir-3650, hsa-mir-3661, hsa-mir-3663, hsa-mir-3664, hsa-mir-3665, hsa-mir-3675, hsa-mir-3678, hsa-mir-3688-2, hsa-mir-3714, hsa-mir-371b, hsa-mir-378h, hsa-mir-378i, hsa-mir-3908, hsa-mir-3913-1, hsa-mir-3913-2, hsa-mir-3918, hsa-mir-3919, hsa-mir-3921, hsa-mir-3925, hsa-mir-3927, hsa-mir-3928, hsa-mir-3929, hsa-mir-3934, hsa-mir-3943, hsa-mir-3975,
hsa-mir-422a, hsa-mir-4252, hsa-mir-4256, hsa-mir-4266, hsa-mir-4267, hsa-mir-4276, hsa-mir-4278, hsa-mir-4279, hsa-mir-4281, hsa-mir-4284, hsa-mir-4287, hsa-mir-4294, hsa-mir-4297, hsa-mir-4298, hsa-mir-4300, hsa-mir-4301, hsa-mir-4309, hsa-mir-4312, hsa-mir-4314, hsa-mir-4316, hsa-mir-4322, hsa-mir-4420, hsa-mir-4421, hsa-mir-4425, hsa-mir-4429,
hsa-mir-4437, hsa-mir-4442, hsa-mir-4446, hsa-mir-4464, hsa-mir-4465, hsa-mir-4477a, hsa-mir-4477b, hsa-mir-4484, hsa-mir-4486, hsa-mir-4488, hsa-mir-4492, hsa-mir-4496, hsa-mir-4501, hsa-mir-4505, hsa-mir-4507, hsa-mir-4508, hsa-mir-4513, hsa-mir-4514, hsa-mir-4516, hsa-mir-451a, hsa-mir-451b, hsa-mir-4520-1, hsa-mir-4520-2, hsa-mir-4521, hsa-mir-4522,
hsa-mir-4526, hsa-mir-4528, hsa-mir-4530, hsa-mir-4531, hsa-mir-4536-1, hsa-mir-4536-2, hsa-mir-4537, hsa-mir-4538, hsa-mir-4539, hsa-mir-455, hsa-mir-4632, hsa-mir-4638, hsa-mir-4645, hsa-mir-4649, hsa-mir-4656, hsa-mir-4659b, hsa-mir-4660, hsa-mir-4662a, hsa-mir-4666b, hsa-mir-4667, hsa-mir-4671, hsa-mir-4674, hsa-mir-4678, hsa-mir-4683, hsa-mir-4684,
hsa-mir-4689, hsa-mir-4697, hsa-mir-4698, hsa-mir-4701, hsa-mir-4703, hsa-mir-4705, hsa-mir-4710, hsa-mir-4712, hsa-mir-4716, hsa-mir-4728, hsa-mir-4731, hsa-mir-4732, hsa-mir-4733, hsa-mir-4734, hsa-mir-4735, hsa-mir-4736, hsa-mir-4737, hsa-mir-4739, hsa-mir-4746, hsa-mir-4754, hsa-mir-4757, hsa-mir-4758, hsa-mir-4759, hsa-mir-4763, hsa-mir-4767,
hsa-mir-4772, hsa-mir-4783, hsa-mir-4785, hsa-mir-4794, hsa-mir-4802, hsa-mir-483, hsa-mir-489, hsa-mir-490, hsa-mir-492, hsa-mir-497, hsa-mir-4999, hsa-mir-5002, hsa-mir-5004, hsa-mir-508, hsa-mir-5087, hsa-mir-5093, hsa-mir-5186, hsa-mir-5188, hsa-mir-5190, hsa-mir-5193, hsa-mir-5195, hsa-mir-548ae-1, hsa-mir-548ak, hsa-mir-548ao, hsa-mir-548ap,
hsa-mir-548av, hsa-mir-548ax, hsa-mir-548d-2, hsa-mir-548f-1, hsa-mir-548f-2, hsa-mir-548f-3, hsa-mir-548h-2, hsa-mir-548o, hsa-mir-548v, hsa-mir-548y, hsa-mir-548z, hsa-mir-5571, hsa-mir-5584, hsa-mir-563, hsa-mir-568, hsa-mir-5680, hsa-mir-5684, hsa-mir-5692c-2, hsa-mir-5693, hsa-mir-5696, hsa-mir-5698, hsa-mir-5700, hsa-mir-5703, hsa-mir-5704, hsa-mir-5707,
hsa-mir-5708, hsa-mir-572, hsa-mir-5787, hsa-mir-596, hsa-mir-598, hsa-mir-599, hsa-mir-602, hsa-mir-603, hsa-mir-604, hsa-mir-606, hsa-mir-6068, hsa-mir-6071, hsa-mir-6073, hsa-mir-6076, hsa-mir-6077, hsa-mir-6080, hsa-mir-6083, hsa-mir-6089-1, hsa-mir-6090, hsa-mir-6126, hsa-mir-6129, hsa-mir-6131, hsa-mir-615, hsa-mir-639, hsa-mir-642a,
hsa-mir-642b, hsa-mir-649, hsa-mir-650, hsa-mir-6500, hsa-mir-651, hsa-mir-6510, hsa-mir-6511a-2, hsa-mir-6511a-4, hsa-mir-6529, hsa-mir-653, hsa-mir-657, hsa-mir-663a, hsa-mir-665, hsa-mir-670, hsa-mir-6716, hsa-mir-6720, hsa-mir-6721, hsa-mir-6722, hsa-mir-6724-1, hsa-mir-6724-2, hsa-mir-6724-3, hsa-mir-6724-4, hsa-mir-6742, hsa-mir-675, hsa-mir-6756,
hsa-mir-6757, hsa-mir-6760, hsa-mir-6770-2, hsa-mir-6777, hsa-mir-6782, hsa-mir-6787, hsa-mir-6788, hsa-mir-6795, hsa-mir-6796, hsa-mir-6808, hsa-mir-6815, hsa-mir-6859-2, hsa-mir-6859-4, hsa-mir-6860, hsa-mir-6863, hsa-mir-6880, hsa-mir-7-2, hsa-mir-7112, hsa-mir-7151, hsa-mir-7152, hsa-mir-7155, hsa-mir-7156, hsa-mir-7157, hsa-mir-7160, hsa-mir-718,
hsa-mir-766, hsa-mir-770, hsa-mir-7845, hsa-mir-7846, hsa-mir-7847, hsa-mir-7848, hsa-mir-7849, hsa-mir-7850, hsa-mir-7852, hsa-mir-7853, hsa-mir-7855, hsa-mir-7973-2, hsa-mir-7978, hsa-mir-8059, hsa-mir-8065, hsa-mir-8070, hsa-mir-8071-1, hsa-mir-8074, hsa-mir-8076, hsa-mir-8078, hsa-mir-8083, hsa-mir-8089, hsa-mir-8485, hsa-mir-874, hsa-mir-875,
hsa-mir-9-1, hsa-mir-9-2, hsa-mir-934, hsa-mir-935, hsa-mir-938, hsa-mir-9718, hsa-mir-9851, hsa-mir-9898, hsa-mir-9899, hsa-mir-9902-1, hsa-mir-9902-2, hsa-mir-9903, hsa-mir-9983, hsa-mir-9986, hsa-mir-99a

Level 2: binding at a promoter supported by high-throughput data (913):
hsa-let-7a-1 hsa-let-7d hsa-let-7e hsa-let-7f-1 hsa-let-7f-2 hsa-let-7g hsa-let-7i hsa-mir-101-1 hsa-mir-101-2 hsa-mir-103a-1 hsa-mir-103a-2 hsa-mir-105-1 hsa-mir-105-2 hsa-mir-106b hsa-mir-107 hsa-mir-1178 hsa-mir-1180 hsa-mir-1181 hsa-mir-1182 hsa-mir-1183 hsa-mir-1200 hsa-mir-1203 hsa-mir-1204 hsa-mir-1224 hsa-mir-1226
hsa-mir-1227 hsa-mir-1228 hsa-mir-1229 hsa-mir-1231 hsa-mir-1233-1 hsa-mir-1233-2 hsa-mir-1236 hsa-mir-1237 hsa-mir-1238 hsa-mir-124-3 hsa-mir-1243 hsa-mir-1244-1 hsa-mir-1248 hsa-mir-1249 hsa-mir-1252 hsa-mir-1253 hsa-mir-1254-1 hsa-mir-1255a hsa-mir-1255b-2 hsa-mir-1256 hsa-mir-125a hsa-mir-126 hsa-mir-1262 hsa-mir-1266 hsa-mir-1267
hsa-mir-1268b hsa-mir-1271 hsa-mir-1273c hsa-mir-1273d hsa-mir-1273f hsa-mir-1273g hsa-mir-1276 hsa-mir-1277 hsa-mir-1278 hsa-mir-128-1 hsa-mir-1281 hsa-mir-1282 hsa-mir-1284 hsa-mir-1285-1 hsa-mir-1286 hsa-mir-1287 hsa-mir-1288 hsa-mir-1289-1 hsa-mir-1289-2 hsa-mir-129-1 hsa-mir-1290 hsa-mir-1291 hsa-mir-1292 hsa-mir-1293 hsa-mir-1294
hsa-mir-1296 hsa-mir-1302-11 hsa-mir-1302-4 hsa-mir-1302-5 hsa-mir-1303 hsa-mir-1304 hsa-mir-1305 hsa-mir-1306 hsa-mir-1307 hsa-mir-130a hsa-mir-130b hsa-mir-1322 hsa-mir-1343 hsa-mir-135b hsa-mir-138-1 hsa-mir-140 hsa-mir-141 hsa-mir-142 hsa-mir-146a hsa-mir-147b hsa-mir-148a hsa-mir-148b hsa-mir-149 hsa-mir-151a hsa-mir-152
hsa-mir-153-1 hsa-mir-153-2 hsa-mir-1537 hsa-mir-1539 hsa-mir-155 hsa-mir-15a hsa-mir-15b hsa-mir-16-1 hsa-mir-16-2 hsa-mir-17 hsa-mir-181c hsa-mir-181d hsa-mir-182 hsa-mir-1825 hsa-mir-183 hsa-mir-186 hsa-mir-188 hsa-mir-18a hsa-mir-1908 hsa-mir-1909 hsa-mir-191 hsa-mir-1910 hsa-mir-1913 hsa-mir-1914 hsa-mir-1915
hsa-mir-192 hsa-mir-193a hsa-mir-193b hsa-mir-194-1 hsa-mir-194-2 hsa-mir-196a-1 hsa-mir-196a-2 hsa-mir-1976 hsa-mir-198 hsa-mir-199b hsa-mir-19a hsa-mir-19b-1 hsa-mir-200a hsa-mir-200b hsa-mir-200c hsa-mir-203a hsa-mir-20a hsa-mir-21 hsa-mir-210 hsa-mir-2110 hsa-mir-2116 hsa-mir-215 hsa-mir-218-1 hsa-mir-218-2 hsa-mir-22
hsa-mir-223 hsa-mir-224 hsa-mir-2276 hsa-mir-2277 hsa-mir-2278 hsa-mir-2355 hsa-mir-23b hsa-mir-23c hsa-mir-24-1 hsa-mir-2467 hsa-mir-25 hsa-mir-26a-2 hsa-mir-26b hsa-mir-27b hsa-mir-28 hsa-mir-2861 hsa-mir-2909 hsa-mir-296 hsa-mir-298 hsa-mir-29b-2 hsa-mir-29c hsa-mir-301a hsa-mir-301b hsa-mir-3064 hsa-mir-30a
hsa-mir-30b hsa-mir-30c-1 hsa-mir-30c-2 hsa-mir-30d hsa-mir-30e hsa-mir-31 hsa-mir-3115 hsa-mir-3116-1 hsa-mir-3120 hsa-mir-3121 hsa-mir-3122 hsa-mir-3125 hsa-mir-3126 hsa-mir-3127 hsa-mir-3128 hsa-mir-3130-2 hsa-mir-3132 hsa-mir-3133 hsa-mir-3135a hsa-mir-3136 hsa-mir-3137 hsa-mir-3138 hsa-mir-3139 hsa-mir-3140 hsa-mir-3142
hsa-mir-3146 hsa-mir-3150a hsa-mir-3151 hsa-mir-3152 hsa-mir-3153 hsa-mir-3154 hsa-mir-3155a hsa-mir-3156-2 hsa-mir-3157 hsa-mir-3158-1 hsa-mir-3160-1 hsa-mir-3161 hsa-mir-3162 hsa-mir-3163 hsa-mir-3164 hsa-mir-3165 hsa-mir-3170 hsa-mir-3171 hsa-mir-3173 hsa-mir-3174 hsa-mir-3175 hsa-mir-3176 hsa-mir-3177 hsa-mir-3179-1 hsa-mir-3179-4
hsa-mir-3181 hsa-mir-3189 hsa-mir-3191 hsa-mir-3192 hsa-mir-3193 hsa-mir-3194 hsa-mir-3197 hsa-mir-3198-1 hsa-mir-3198-2 hsa-mir-3199-2 hsa-mir-32 hsa-mir-3200 hsa-mir-3202-1 hsa-mir-320a hsa-mir-320b-2 hsa-mir-324 hsa-mir-326 hsa-mir-339 hsa-mir-33a hsa-mir-340 hsa-mir-345 hsa-mir-346 hsa-mir-3605 hsa-mir-3607 hsa-mir-3609
hsa-mir-361 hsa-mir-3610 hsa-mir-3611 hsa-mir-3613 hsa-mir-3614 hsa-mir-3615 hsa-mir-3616 hsa-mir-3618 hsa-mir-3619 hsa-mir-362 hsa-mir-3620 hsa-mir-3621 hsa-mir-3646 hsa-mir-3651 hsa-mir-3652 hsa-mir-3653 hsa-mir-3654 hsa-mir-3655 hsa-mir-3656 hsa-mir-3657 hsa-mir-3658 hsa-mir-3659 hsa-mir-365a hsa-mir-365b hsa-mir-3662
hsa-mir-3666 hsa-mir-3667 hsa-mir-3671 hsa-mir-3677 hsa-mir-3679 hsa-mir-3680-1 hsa-mir-3680-2 hsa-mir-3684 hsa-mir-3686 hsa-mir-3691 hsa-mir-3692 hsa-mir-375 hsa-mir-378a hsa-mir-378d-2 hsa-mir-378e hsa-mir-378g hsa-mir-378j hsa-mir-3909 hsa-mir-3912 hsa-mir-3914-2 hsa-mir-3916 hsa-mir-3917 hsa-mir-3922 hsa-mir-3926-1 hsa-mir-3935
hsa-mir-3936 hsa-mir-3938 hsa-mir-3939 hsa-mir-3940 hsa-mir-3941 hsa-mir-3942 hsa-mir-3944 hsa-mir-3960 hsa-mir-3973 hsa-mir-3978 hsa-mir-423 hsa-mir-424 hsa-mir-425 hsa-mir-4254 hsa-mir-4257 hsa-mir-4258 hsa-mir-4259 hsa-mir-4263 hsa-mir-4270 hsa-mir-4274 hsa-mir-4285 hsa-mir-429 hsa-mir-4292 hsa-mir-4295 hsa-mir-4296
hsa-mir-4304 hsa-mir-4306 hsa-mir-4307 hsa-mir-4308 hsa-mir-4310 hsa-mir-4315-1 hsa-mir-4315-2 hsa-mir-4317 hsa-mir-4320 hsa-mir-4323 hsa-mir-4326 hsa-mir-4329 hsa-mir-4422 hsa-mir-4424 hsa-mir-4427 hsa-mir-4434 hsa-mir-4435-1 hsa-mir-4435-2 hsa-mir-4436b-1 hsa-mir-4438 hsa-mir-4439 hsa-mir-4440 hsa-mir-4441 hsa-mir-4444-1 hsa-mir-4448
hsa-mir-4449 hsa-mir-4451 hsa-mir-4452 hsa-mir-4453 hsa-mir-4457 hsa-mir-4458 hsa-mir-4459 hsa-mir-4461 hsa-mir-4467 hsa-mir-4469 hsa-mir-4470 hsa-mir-4473 hsa-mir-4474 hsa-mir-4476 hsa-mir-4479 hsa-mir-4480 hsa-mir-4482 hsa-mir-4485 hsa-mir-4489 hsa-mir-4498 hsa-mir-4499 hsa-mir-449a hsa-mir-449b hsa-mir-449c hsa-mir-4500
hsa-mir-4503 hsa-mir-4504 hsa-mir-4506 hsa-mir-450a-1 hsa-mir-450a-2 hsa-mir-450b hsa-mir-4511 hsa-mir-4512 hsa-mir-4515 hsa-mir-4517 hsa-mir-4518 hsa-mir-4519 hsa-mir-452 hsa-mir-4523 hsa-mir-4525 hsa-mir-4529 hsa-mir-4533 hsa-mir-4534 hsa-mir-4535 hsa-mir-454 hsa-mir-4540 hsa-mir-4633 hsa-mir-4634 hsa-mir-4635 hsa-mir-4637
hsa-mir-4639 hsa-mir-4640 hsa-mir-4641 hsa-mir-4642 hsa-mir-4644 hsa-mir-4646 hsa-mir-4647 hsa-mir-4648 hsa-mir-4651 hsa-mir-4653 hsa-mir-4654 hsa-mir-4655 hsa-mir-4657 hsa-mir-4658 hsa-mir-4659a hsa-mir-4663 hsa-mir-4664 hsa-mir-4665 hsa-mir-4666a hsa-mir-4668 hsa-mir-4669 hsa-mir-4672 hsa-mir-4673 hsa-mir-4676 hsa-mir-4677
hsa-mir-4680 hsa-mir-4681 hsa-mir-4685 hsa-mir-4687 hsa-mir-4688 hsa-mir-4690 hsa-mir-4691 hsa-mir-4695 hsa-mir-4699 hsa-mir-4700 hsa-mir-4706 hsa-mir-4707 hsa-mir-4709 hsa-mir-4713 hsa-mir-4714 hsa-mir-4720 hsa-mir-4721 hsa-mir-4722 hsa-mir-4723 hsa-mir-4724 hsa-mir-4725 hsa-mir-4726 hsa-mir-4727 hsa-mir-4729 hsa-mir-4730
hsa-mir-4738 hsa-mir-4741 hsa-mir-4742 hsa-mir-4743 hsa-mir-4744 hsa-mir-4745 hsa-mir-4747 hsa-mir-4748 hsa-mir-4749 hsa-mir-4750 hsa-mir-4751 hsa-mir-4753 hsa-mir-4755 hsa-mir-4756 hsa-mir-4760 hsa-mir-4761 hsa-mir-4762 hsa-mir-4764 hsa-mir-4765 hsa-mir-4766 hsa-mir-4769 hsa-mir-4771-2 hsa-mir-4774 hsa-mir-4775 hsa-mir-4777
hsa-mir-4779 hsa-mir-4781 hsa-mir-4782 hsa-mir-4784 hsa-mir-4786 hsa-mir-4787 hsa-mir-4793 hsa-mir-4795 hsa-mir-4796 hsa-mir-4797 hsa-mir-4798 hsa-mir-4799 hsa-mir-4800 hsa-mir-4803 hsa-mir-4804 hsa-mir-484 hsa-mir-486-1 hsa-mir-491 hsa-mir-499a hsa-mir-5000 hsa-mir-5001 hsa-mir-5003 hsa-mir-5006 hsa-mir-5008 hsa-mir-5009
hsa-mir-500a hsa-mir-500b hsa-mir-501 hsa-mir-5010 hsa-mir-502 hsa-mir-503 hsa-mir-504 hsa-mir-5047 hsa-mir-505 hsa-mir-5088 hsa-mir-5089 hsa-mir-5090 hsa-mir-5091 hsa-mir-5092 hsa-mir-5094 hsa-mir-5095 hsa-mir-5096 hsa-mir-5187 hsa-mir-5189 hsa-mir-5191 hsa-mir-5192 hsa-mir-5194 hsa-mir-532 hsa-mir-542 hsa-mir-544b
hsa-mir-548a-3 hsa-mir-548aa-2 hsa-mir-548ac hsa-mir-548ag-2 hsa-mir-548al hsa-mir-548am hsa-mir-548an hsa-mir-548aq hsa-mir-548ar hsa-mir-548at hsa-mir-548au hsa-mir-548aw hsa-mir-548b hsa-mir-548bb hsa-mir-548c hsa-mir-548d-1 hsa-mir-548e hsa-mir-548h-1 hsa-mir-548h-3 hsa-mir-548j hsa-mir-548k hsa-mir-548l hsa-mir-548n hsa-mir-548o-2 hsa-mir-548s
hsa-mir-548t hsa-mir-548u hsa-mir-548w hsa-mir-550a-1 hsa-mir-550a-2 hsa-mir-550a-3 hsa-mir-551a hsa-mir-551b hsa-mir-553 hsa-mir-554 hsa-mir-555 hsa-mir-556 hsa-mir-5572 hsa-mir-5579 hsa-mir-558 hsa-mir-5581 hsa-mir-5582 hsa-mir-5585 hsa-mir-5586 hsa-mir-5587 hsa-mir-5588 hsa-mir-559 hsa-mir-561 hsa-mir-562 hsa-mir-564
hsa-mir-566 hsa-mir-567 hsa-mir-5682 hsa-mir-5687 hsa-mir-5688 hsa-mir-569 hsa-mir-5690 hsa-mir-5692b hsa-mir-5695 hsa-mir-5697 hsa-mir-5699 hsa-mir-5702 hsa-mir-5706 hsa-mir-571 hsa-mir-574 hsa-mir-575 hsa-mir-576 hsa-mir-577 hsa-mir-578 hsa-mir-579 hsa-mir-580 hsa-mir-581 hsa-mir-582 hsa-mir-583 hsa-mir-584
hsa-mir-585 hsa-mir-586 hsa-mir-588 hsa-mir-589 hsa-mir-590 hsa-mir-591 hsa-mir-592 hsa-mir-593 hsa-mir-595 hsa-mir-597 hsa-mir-600 hsa-mir-601 hsa-mir-605 hsa-mir-607 hsa-mir-6070 hsa-mir-6075 hsa-mir-6079 hsa-mir-608 hsa-mir-6081 hsa-mir-6084 hsa-mir-609 hsa-mir-611 hsa-mir-612 hsa-mir-6124 hsa-mir-6125
hsa-mir-613 hsa-mir-6132 hsa-mir-6133 hsa-mir-614 hsa-mir-616 hsa-mir-6165 hsa-mir-617 hsa-mir-618 hsa-mir-619 hsa-mir-620 hsa-mir-621 hsa-mir-623 hsa-mir-624 hsa-mir-625 hsa-mir-626 hsa-mir-627 hsa-mir-628 hsa-mir-629 hsa-mir-630 hsa-mir-632 hsa-mir-634 hsa-mir-635 hsa-mir-636 hsa-mir-637 hsa-mir-638
hsa-mir-640 hsa-mir-641 hsa-mir-643 hsa-mir-644a hsa-mir-646 hsa-mir-647 hsa-mir-648 hsa-mir-6501 hsa-mir-6502 hsa-mir-6504 hsa-mir-6505 hsa-mir-6506 hsa-mir-6508 hsa-mir-6509 hsa-mir-6511a-1 hsa-mir-6511b-1 hsa-mir-6511b-2 hsa-mir-6512 hsa-mir-6513 hsa-mir-6514 hsa-mir-6515 hsa-mir-6516 hsa-mir-652 hsa-mir-658 hsa-mir-659
hsa-mir-660 hsa-mir-661 hsa-mir-664a hsa-mir-664b hsa-mir-671 hsa-mir-6717 hsa-mir-6719 hsa-mir-6726 hsa-mir-6727 hsa-mir-6728 hsa-mir-6729 hsa-mir-6730 hsa-mir-6731 hsa-mir-6732 hsa-mir-6733 hsa-mir-6734 hsa-mir-6735 hsa-mir-6736 hsa-mir-6737 hsa-mir-6738 hsa-mir-6739 hsa-mir-6740 hsa-mir-6741 hsa-mir-6743 hsa-mir-6744
hsa-mir-6745 hsa-mir-6746 hsa-mir-6747 hsa-mir-6748 hsa-mir-6749 hsa-mir-6750 hsa-mir-6751 hsa-mir-6752 hsa-mir-6753 hsa-mir-6754 hsa-mir-6755 hsa-mir-6758 hsa-mir-6759 hsa-mir-676 hsa-mir-6761 hsa-mir-6762 hsa-mir-6763 hsa-mir-6764 hsa-mir-6765 hsa-mir-6766 hsa-mir-6767 hsa-mir-6768 hsa-mir-6769a hsa-mir-6769b hsa-mir-6770-1
hsa-mir-6770-3 hsa-mir-6771 hsa-mir-6772 hsa-mir-6773 hsa-mir-6774 hsa-mir-6775 hsa-mir-6776 hsa-mir-6778 hsa-mir-6779 hsa-mir-6780a hsa-mir-6780b hsa-mir-6781 hsa-mir-6783 hsa-mir-6784 hsa-mir-6785 hsa-mir-6786 hsa-mir-6789 hsa-mir-6790 hsa-mir-6791 hsa-mir-6792 hsa-mir-6793 hsa-mir-6794 hsa-mir-6797 hsa-mir-6798 hsa-mir-6799
hsa-mir-6800 hsa-mir-6801 hsa-mir-6802 hsa-mir-6803 hsa-mir-6804 hsa-mir-6805 hsa-mir-6806 hsa-mir-6807 hsa-mir-6809 hsa-mir-6810 hsa-mir-6811 hsa-mir-6812 hsa-mir-6813 hsa-mir-6814 hsa-mir-6816 hsa-mir-6817 hsa-mir-6818 hsa-mir-6819 hsa-mir-6820 hsa-mir-6821 hsa-mir-6822 hsa-mir-6823 hsa-mir-6824 hsa-mir-6825 hsa-mir-6826
hsa-mir-6827 hsa-mir-6829 hsa-mir-6830 hsa-mir-6831 hsa-mir-6832 hsa-mir-6833 hsa-mir-6834 hsa-mir-6835 hsa-mir-6836 hsa-mir-6837 hsa-mir-6838 hsa-mir-6839 hsa-mir-6840 hsa-mir-6841 hsa-mir-6842 hsa-mir-6843 hsa-mir-6844 hsa-mir-6845 hsa-mir-6846 hsa-mir-6847 hsa-mir-6848 hsa-mir-6849 hsa-mir-6850 hsa-mir-6851 hsa-mir-6852
hsa-mir-6853 hsa-mir-6854 hsa-mir-6855 hsa-mir-6856 hsa-mir-6857 hsa-mir-6858 hsa-mir-6859-1 hsa-mir-6859-3 hsa-mir-6861 hsa-mir-6862-1 hsa-mir-6862-2 hsa-mir-6864 hsa-mir-6865 hsa-mir-6866 hsa-mir-6867 hsa-mir-6868 hsa-mir-6869 hsa-mir-6870 hsa-mir-6871 hsa-mir-6872 hsa-mir-6873 hsa-mir-6874 hsa-mir-6875 hsa-mir-6876 hsa-mir-6877
hsa-mir-6878 hsa-mir-6879 hsa-mir-6881 hsa-mir-6882 hsa-mir-6883 hsa-mir-6884 hsa-mir-6885 hsa-mir-6886 hsa-mir-6888 hsa-mir-6889 hsa-mir-6890 hsa-mir-6891 hsa-mir-6892 hsa-mir-6893 hsa-mir-6894 hsa-mir-6895 hsa-mir-7-1 hsa-mir-7-3 hsa-mir-708 hsa-mir-7106 hsa-mir-7107 hsa-mir-7108 hsa-mir-7109 hsa-mir-711 hsa-mir-7110
hsa-mir-7111 hsa-mir-7113 hsa-mir-7114 hsa-mir-7150 hsa-mir-7158 hsa-mir-7161 hsa-mir-744 hsa-mir-760 hsa-mir-761 hsa-mir-762 hsa-mir-7641-2 hsa-mir-765 hsa-mir-767 hsa-mir-769 hsa-mir-7703 hsa-mir-7704 hsa-mir-7705 hsa-mir-7706 hsa-mir-7843 hsa-mir-7844 hsa-mir-7851 hsa-mir-7854 hsa-mir-7856 hsa-mir-7974 hsa-mir-7976
hsa-mir-8055 hsa-mir-8057 hsa-mir-8063 hsa-mir-8064 hsa-mir-8066 hsa-mir-8072 hsa-mir-8073 hsa-mir-8075 hsa-mir-8077 hsa-mir-8082 hsa-mir-8085 hsa-mir-8086 hsa-mir-873 hsa-mir-876 hsa-mir-877 hsa-mir-887 hsa-mir-9-3 hsa-mir-921 hsa-mir-922 hsa-mir-92a-1 hsa-mir-92b hsa-mir-93 hsa-mir-933 hsa-mir-936 hsa-mir-937
hsa-mir-939 hsa-mir-940 hsa-mir-941-1 hsa-mir-941-2 hsa-mir-941-3 hsa-mir-941-4 hsa-mir-941-5 hsa-mir-942 hsa-mir-943 hsa-mir-95 hsa-mir-96 hsa-mir-98 hsa-mir-99b
